Organism: Mus musculus
Source: miEAA, NPInter mature

microRNAs (2):
mmu-miR-298-5p mmu-miR-33-5p

microRNA set: Arpc1a
